# BL2185 (TSC2)

Organism: Homo sapiens
Source: Harmonizome dataset NURSA Protein Complexes
Set type: protein complex
Association: protein-protein complex associations by identification of protein in complex recovered using IP-MS
Measurement: protein complex by immuno-precipitation followed by mass spectrometry

Genes (172):
RRM2, RPL7, MATR3, EEF2, RAB1B, VIM, TOP2A, DSG1, MARS1, HSP90AB1, RPS14, PCBP2, RPL23A, CRBN, INO80, HNRNPU, GAPDH, TARDBP, NPM1, GNL3, TARS1, TUBB2A, ZNRD2, NUCLEOLIN, DYRK1A,
RPL19, NME1, YWHAE, PFKP, NUMA1, TPM3, ARHGEF2, ARID2, HSPA6, SP1, AP3S2, RPL4, CCAR2, RFC4, CCT8, PFKM, HSPB1, HNRNPK, HCFC1, KPNB1, U2AF1, HSPA2, LARS1, KATNAL2, TUBA4A,
KPNA2, PGK1, PRKDC, SFPQ, CTSD, CCT6A, SOD1, TSC1, ACTN4, TCP1, H2BC10, HSPA1L, ACTA1, EEF1A1, PGAM1, TUBB4B, TUBA1C, SEPTIN2, FKBP4, TPM2, RPLP0, ALDOA, TKT, PUF60, DDX17,
CCT4, RPL11, KARS1, ACTBL2, CFL1, EXOSC10, TUBA1B, IPO5, EIF3L, ACTB, ACTG1, RPL7A, DDB1, TBC1D7, ELOC, HRNR, TRIM28, TOP2B, PSMC2, HNRNPM, TANC2, ARHGAP11A, PDIA3, TPI1, PRDX1,
FYCO1, TSC2, KIF23, TUBB, EEF1A2, VARS1, HSP90AA1, DSP, IGFBP3, HSPA9, ACTC1, PCDH11X, TCOF1, STIP1, SRP14, GTF3C2, RPS4Y1, DCD, YWHAB, RACGAP1, DCAF7, EPRS1, LDHB, GPI, CIT,
PCMT1, PFKL, PKM, CCT2, YWHAZ, LMNA, TUBA3E, CCT5, RAN, CALML5, RIF1, ARHGAP45, SEPTIN9, CSE1L, HSPA8, MAGED2, ANXA2, TOP3A, PARP1, CCT7, FAM161A, GTF2I, PRDX2, HSPA1B, LDHA,
IQGAP1, NONO, NACA, MYL6, RPL35, ENO1, RPS27A, CSTA, TUBB6, MAGT1, HSP90B1, H2AC8, CLTC, RPLP1, HSPA5, UBA1, PDCD10, DRG2, DYNC1H1, FASN, RPL21, RPL8
